cornea vascularization
Mus musculus, Mouse Genome Informatics, Mammalian Phenotype annotations of single-gene genotypes

formation of blood vessels in the cornea, which normally lacks vessels

Identifier: MP:0005542
Synonyms: corneal vascularization; tunica cornea vascularization
Parent terms: is a abnormal cornea morphology; is a pathological neovascularization

Genes whose perturbation gives this phenotype (49):
- Foxc1 (forkhead box C1): Foxc1<ch>/Foxc1<+> PMID:10767326
- Ifng (interferon gamma): Ifng<tm1Ts>/Ifng<tm1Ts> PMID:17051153
- Ppp1r13l (protein phosphatase 1, regulatory subunit 13 like): Ppp1r13l<woe2>/Ppp1r13l<woe2> PMID:22928477
- Pgf (placental growth factor): Pgf<tm1Pec>/Pgf<tm1Pec> PMID:17051153
- Frem2 (Fras1 related extracellular matrix protein 2): Frem2<em1Hali>/Frem2<em2Hali> PMID:30802441
- Ppip5k2 (diphosphoinositol pentakisphosphate kinase 2): Ppip5k2<tm1b(EUCOMM)Wtsi>/Ppip5k2<tm1b(EUCOMM)Wtsi> PMID:38869368; Ppip5k2<tm1b(EUCOMM)Wtsi>/Ppip5k2<+> PMID:38869368; Ppip5k2<em1Yul>/Ppip5k2<em1Yul> PMID:38869368; 3 more
- Awat2 (acyl-CoA wax alcohol acyltransferase 2): Awat2<tm1.2Golc>/Awat2<tm1.2Golc> PMID:32851726; Awat2<tm1.2Golc>/Y PMID:32851726
- Ing5 (inhibitor of growth family, member 5): Ing5<em1(IMPC)J>/Ing5<em1(IMPC)J>
- Dstn (destrin): Dstn<corn1>/Dstn<corn1> PMID:15855638; Dstn<corn1>/Dstn<corn1> PMID:12700171
- Ubac1 (ubiquitin associated domain containing 1): Ubac1<em1(IMPC)J>/Ubac1<em1(IMPC)J>
- Barx2 (BarH-like homeobox 2): Barx2<tm1b(EUCOMM)Hmgu>/Barx2<tm1b(EUCOMM)Hmgu>
- Dsc2 (desmocollin 2): Dsc2<tm1e(KOMP)Wtsi>/Dsc2<tm1e(KOMP)Wtsi>
- Klhl20 (kelch-like 20): Klhl20<Gt(XF202)Byg>/Klhl20<Gt(XF202)Byg> PMID:22511632
- Vegfb (vascular endothelial growth factor B): Vegfb<tm1Gfk>/Vegfb<tm1Gfk> PMID:17051153
- Ace2 (angiotensin converting enzyme 2): Ace2<tm1Cof>/Ace2<tm1Cof> PMID:32725927
- Plekha5 (pleckstrin homology domain containing A5): Plekha5<em1(IMPC)Tcp>/Plekha5<em1(IMPC)Tcp>
- Ifnar1 (interferon (alpha and beta) receptor 1): Ifnar1<tm1Agt>/Ifnar1<tm1Agt> PMID:17051153
- Mcph1 (microcephaly, primary autosomal recessive 1): Mcph1<tm1a(EUCOMM)Wtsi>/Mcph1<tm1a(EUCOMM)Wtsi>; Mcph1<tm1a(EUCOMM)Wtsi>/Mcph1<tm1a(EUCOMM)Wtsi> PMID:24652767
- Nfil3 (nuclear factor, interleukin 3, regulated): Nfil3<tm1.1(KOMP)Vlcg>/Nfil3<tm1.1(KOMP)Vlcg>
- Kctd1 (potassium channel tetramerisation domain containing 1): Kctd1<em1(IMPC)J>/Kctd1<em1(IMPC)J>
- Plg (plasminogen): Plg<tm1Jld>/Plg<tm1Jld> PMID:9473227
- Afg1l (AFG1 like ATPase): Afg1l<em1(IMPC)Kmpc>/Afg1l<em1(IMPC)Kmpc>
- Bmal1 (basic helix-loop-helix ARNT like 1): Bmal1<tm1Bra>/Bmal1<tm1Bra> PMID:16847346
- Spns2 (SPNS lysolipid transporter 2, sphingosine-1-phosphate): Spns2<tm1b(KOMP)Wtsi>/Spns2<tm1b(KOMP)Wtsi>; Spns2<tm1a(KOMP)Wtsi>/Spns2<tm1a(KOMP)Wtsi>; Spns2<tm1a(KOMP)Wtsi>/Spns2<tm1a(KOMP)Wtsi> PMID:24652767
- Lmx1b (LIM homeobox transcription factor 1 beta): Lmx1b<Icst>/Lmx1b<+> PMID:24809698; Lmx1b<tm1Rjo>/Lmx1b<tm1Rjo> PMID:20568247
- Foxn1 (forkhead box N1): Foxn1<nu>/Foxn1<+> PMID:1287512
- Inhbb (inhibin beta-B): Inhbb<tm1b(EUCOMM)Hmgu>/Inhbb<tm1b(EUCOMM)Hmgu>
- Myh9 (myosin, heavy polypeptide 9, non-muscle): Myh9<tm1.1Mjk>/Myh9<+> PMID:21908426
- Lgr4 (leucine-rich repeat-containing G protein-coupled receptor 4): Lgr4<Gt(LST020)Byg>/Lgr4<Gt(LST020)Byg> PMID:18424556
- Fancf (Fanconi anemia, complementation group F): Fancf<em1(IMPC)J>/Fancf<em1(IMPC)J>
- Flt1 (FMS-like tyrosine kinase 1): Flt1<tm1Msh>/Flt1<tm1Msh> PMID:17051153; Flt1<tm1Gne>/Flt1<tm1Gne> PMID:17051153
- Cxcr2 (C-X-C motif chemokine receptor 2): Cxcr2<tm1Mwm>/Cxcr2<tm1Mwm> PMID:14707102
- Foxe3 (forkhead box E3): Foxe3<dyl>/Foxe3<dyl> PMID:109409; Foxe3<tm1Pca>/Foxe3<tm1Pca> PMID:17064680
- Fbn2 (fibrillin 2): Fbn2<em1(IMPC)Rbrc>/Fbn2<em1(IMPC)Rbrc>
- Stk35 (serine/threonine kinase 35): Stk35<em1(IMPC)J>/Stk35<em1(IMPC)J>
- Bld (blind): Bld/Bld<+> PMID:5656921
- Kat14 (lysine acetyltransferase 14): Kat14<tm1a(KOMP)Wtsi>/Kat14<tm1a(KOMP)Wtsi>; Kat14<tm1a(KOMP)Wtsi>/Kat14<tm1a(KOMP)Wtsi> PMID:24652767
- Rfxap (regulatory factor X-associated protein): Rfxap<em1(IMPC)J>/Rfxap<em1(IMPC)J>
- Col4a1 (collagen, type IV, alpha 1): Col4a1<ENU911>/Col4a1<+> PMID:17179069
- Sirt6 (sirtuin 6): Sirt6<tm1Fwa>/Sirt6<tm1Fwa> PMID:28448551
- Nodal (nodal growth differentiation factor): Nodal<tm1b(EUCOMM)Wtsi>/Nodal<+>
- Limk2 (LIM domain kinase 2): Limk2<whe>/Limk2<whe>
- Fign (fidgetin): Fign<fi>/Fign<fi>
- Sh3pxd2b (SH3 and PX domains 2B): Sh3pxd2b<nee>/Sh3pxd2b<nee> PMID:21282566
- Pax6 (paired box 6): Pax6<Sey-Neu>/Pax6<+> PMID:12714618; Pax6<Sey>/Pax6<Sey> PMID:17064680; Pax6<em1(IMPC)Mbp>/Pax6<+>
- Amotl2 (angiomotin-like 2): Amotl2<em1(IMPC)Mbp>/Amotl2<em1(IMPC)Mbp>
- Eda (ectodysplasin-A): Eda<Ta-6J>/Y PMID:15972955
- Ccr5 (C-C motif chemokine receptor 5): Ccr5<tm1Kuz>/Ccr5<tm1Kuz> PMID:12556387
- Nadsyn1 (NAD synthetase 1): Nadsyn1<tm1b(KOMP)Wtsi>/Nadsyn1<tm1b(KOMP)Wtsi>
